hypodermal muscle cell of A1-7
Drosophila melanogaster, FlyBase phenotype annotations (phenotypic class, or the anatomical structure affected)

Any muscle cell (FBbt:00005074) that is part of some hypodermal muscle of A1-7 (FBbt:00059150).

Identifier: FBbt:00110299
Synonyms: body wall muscle cell
Parent terms: is a hypodermal muscle cell of larval abdomen; part of hypodermal muscle of A1-7
Child terms with annotated genes: A1-7 acute muscle cell (45); A1-7 longitudinal muscle cell (46); A1-7 oblique muscle cell (30); A1-7 transverse muscle cell (20); hypodermal muscle cell of larval abdominal 1 (14); hypodermal muscle cell of larval abdominal 2 (24); hypodermal muscle cell of larval abdominal 3 (23); hypodermal muscle cell of larval abdominal 4 (24); hypodermal muscle cell of larval abdominal 5 (24); hypodermal muscle cell of larval abdominal 6 (23); hypodermal muscle cell of larval abdominal 7 (24); SN innervated muscle cell of A1-7 (38); ISN innervated muscle cell of A1-7 (85); TN innervated muscle cell of A1-7 (3)

Genes whose perturbation gives this phenotype (1):
- tn (thin): tn<ΔA> PMID:32223900

Further genes annotated to more specific terms (102):
sli, sxc, Mef2, kon, Smn, numb, wg, Sol1, tin, KaiR1D, mys, sns, nau, lmd, byn, ap, tey, vnd, dos, Raf, Cdk1, Dad, org-1, l(3)neo38, Egfr,
Mon1, tup, insc, vn, sd, Dr, if, drl, pnt, ksr, Poxm, zip, csw, robo1, east, Pak, mir-1, pyr, shakB, lms, vg, Sec5, pros, cdm, Stacl,
LanA, mib2, ab, Pkg21D, Fmr1, Cln7, ReepA, rictor, mbc, pon, rho, ths, klar, koi, dpp, sing, hoip, LanB1, unc-13, blow, Amph, cora, Grip, Chro, iav,
spi, lqf, SH3PX1, lola, Ubx, Tig, Fas3, htl, mir-8, DAAM, bocks, Dyb, eve, Nlg2, kn, mir-92b, aop, myo, Pen, spdo, stau, slou, Git, N, tok,
Ras85D, beta4GalNAcTA
